# lrp1

Organism: Homo sapiens
Source: Harmonizome dataset GeneRIF Biological Term Annotations
Set type: biological term
Association: gene-biological term associations from literature-supported statements describing functions of genes
Measurement: association by literature curation

low density lipoprotein receptor-related protein 1. The protein encoded by this gene is an endocytic receptor involved in several cellular processes, including intracellular signaling, lipid homeostasis, and clearance of apoptotic cells. In addition, the encoded protein is necessary for the A2M-mediated clearance of secreted amyloid precursor protein and beta-amyloid, the main component of amyloid plaques found in Alzheimer patients. Expression of this gene decreases with age and has been found to be lower than controls in brain tissue from Alzheimer patients. [provided by RefSeq, Jan 2010] (NCBI Entrez Gene Database, 4035)

Genes (70):
- PLG (plasminogen)
- TRPM8 (transient receptor potential cation channel subfamily M member 8)
- PRNP (prion protein (Kanno blood group))
- SERPINE2 (serpin family E member 2)
- DLG4 (discs large MAGUK scaffold protein 4)
- PTPN11 (protein tyrosine phosphatase non-receptor type 11)
- MAG (myelin associated glycoprotein)
- NOTCH3 (notch receptor 3)
- AKT1 (AKT serine/threonine kinase 1)
- PLAU (plasminogen activator, urokinase)
- ADAMTS5 (ADAM metallopeptidase with thrombospondin type 1 motif 5)
- RAB11A (RAB11A, member RAS oncogene family)
- ANXA6 (annexin A6)
- CASP3 (caspase 3)
- AGER (advanced glycosylation end-product specific receptor)
- MMP2 (matrix metallopeptidase 2)
- DUSP6 (dual specificity phosphatase 6)
- CHFR (checkpoint with forkhead and ring finger domains)
- SERPINE1 (serpin family E member 1)
- CCN2 (cellular communication network factor 2)
- MMP14 (matrix metallopeptidase 14)
- PCSK9 (proprotein convertase subtilisin/kexin type 9)
- SREBF2 (sterol regulatory element binding transcription factor 2)
- FBN1 (fibrillin 1)
- SREBF1 (sterol regulatory element binding transcription factor 1)
- LRP1 (LDL receptor related protein 1)
- HPX (hemopexin)
- EPHA2 (EPH receptor A2)
- NR1H2 (nuclear receptor subfamily 1 group H member 2)
- THBS2 (thrombospondin 2)
- BCL2 (BCL2 apoptosis regulator)
- IGFBP3 (insulin like growth factor binding protein 3)
- THBS1 (thrombospondin 1)
- HSP90AA1 (heat shock protein 90 alpha family class A member 1)
- APP (amyloid beta precursor protein)
- TTR (transthyretin)
- FZD1 (frizzled class receptor 1)
- A2ML1 (alpha-2-macroglobulin like 1)
- STAT6 (signal transducer and activator of transcription 6)
- MIR205 (microRNA 205)
- APBB1 (amyloid beta precursor protein binding family B member 1)
- PID1 (phosphotyrosine interaction domain containing 1)
- ITGB1 (integrin subunit beta 1)
- WNT5A (Wnt family member 5A)
- LPL (lipoprotein lipase)
- MMP3 (matrix metallopeptidase 3)
- ILK (integrin linked kinase)
- ECE2 (endothelin converting enzyme 2)
- DUSP1 (dual specificity phosphatase 1)
- HSP90AA2P (heat shock protein 90 alpha family class A member 2, pseudogene)
- AR (androgen receptor)
- ITGAM (integrin subunit alpha M)
- FABP4 (fatty acid binding protein 4)
- MMP9 (matrix metallopeptidase 9)
- MMEL1 (membrane metalloendopeptidase like 1)
- PLAT (plasminogen activator, tissue type)
- C3 (complement C3)
- ITGB2 (integrin subunit beta 2)
- ECE1 (endothelin converting enzyme 1)
- BACE1 (beta-secretase 1)
- INSR (insulin receptor)
- APOE (apolipoprotein E)
- LDLR (low density lipoprotein receptor)
- A2M (alpha-2-macroglobulin)
- SDC2 (syndecan 2)
- NR1H3 (nuclear receptor subfamily 1 group H member 3)
- GULP1 (GULP PTB domain containing engulfment adaptor 1)
- PRDM16 (PR/SET domain 16)
- INS (insulin)
- ADAMTS4 (ADAM metallopeptidase with thrombospondin type 1 motif 4)
